# resistance to chemicals: normal (hemin | methyl methanesulfonate)

Organism: Saccharomyces cerevisiae S288C
Source: Saccharomyces Genome Database phenotype annotations

Genes whose perturbation gives this phenotype (1):
- DAP1 (Dap1p): null, classical genetics PMID:15713626

Parent terms: is a resistance to chemicals: normal
